Experiment (factor, PMID, method, cell type, species): MTF2 20144788 CHIPSEQ MESC MOUSE
Species: Mus musculus (genes given as human orthologs)
Database: ChEA3, literature ChIP-seq library
Content: genes bound by the factor in one published ChIP-seq study

Putative targets (2648):
AAAS AARD AATF ABCB4 ABCB8 ABCC3 ABCC8 ABCG4 ABHD10 ABHD3 ABHD5 ABHD8 ABLIM3 ABTB2 ABTB3 ACAD11 ACAN ACE ACHE ACKR5 ACOT1 ACOT6 ACR ACSS1 ACTR5
ACTRT3 ACVR1 ACVR1C ACVRL1 ADAD1 ADAM11 ADAM12 ADAM22 ADAM33 ADAMTS1 ADAMTS15 ADAMTS17 ADAMTS18 ADAMTS19 ADAMTS2 ADAMTS20 ADAMTS3 ADAMTS5 ADAMTS7 ADAMTS8 ADAMTSL5 ADAP1 ADAP2 ADCY1 ADCY2
ADCY3 ADCY5 ADCY6 ADCY7 ADCY8 ADCY9 ADCYAP1R1 ADD3 ADGRA2 ADGRB1 ADGRB2 ADGRB3 ADGRG1 ADGRG5 ADGRG6 ADGRL3 ADGRV1 ADHFE1 ADM ADORA1 ADORA2A ADRA1A ADRA1B ADRA1D ADRA2A
ADRA2B ADRA2C ADRB1 AEBP1 AFAP1L1 AFAP1L2 AFF1 AFF2 AGAP2 AGO4 AGPAT3 AHCY AHNAK AJAP1 AK3 AK5 AKAP13 AKT1 AKT1S1 ALCAM ALDH1A2 ALDH1A3 ALDH5A1 ALG3 ALK
ALOXE3 ALX1 ALX3 ALX4 AMFR AMIGO1 AMIGO2 AMN AMPD3 ANK1 ANKRD10 ANKRD13B ANKRD13D ANKRD27 ANKRD34A ANKRD34B ANKRD44 ANKRD53 ANKS6 ANO10 ANO5 ANPEP ANTXR1 ANTXR2 AP1G2
APBA1 APBA2 APBA3 APBB1IP APBB2 APCDD1 APLN APLP2 APOLD1 APP AQP3 AQP5 AQP6 AR AREG ARFGEF1 ARG2 ARHGAP10 ARHGAP20 ARHGAP24 ARHGAP26 ARHGAP29 ARHGAP31 ARHGAP6 ARHGAP9
ARHGDIG ARHGEF10L ARHGEF15 ARHGEF17 ARHGEF28 ARHGEF7 ARID3A ARID3C ARL4C ARNT2 ARRB1 ARSB ARSI ARX ASAP1 ASAP2 ASCL1 ASCL2 ASIC1 ASIC2 ASIC4 ASPNAT ASS1 ASTL ASTN1
ASTN2 ATAD2B ATF3 ATOH1 ATOH7 ATOH8 ATP10A ATP11A ATP12A ATP1A3 ATP1B2 ATP2A3 ATP2B1 ATP2B2 ATP2B3 ATP6V1C2 ATP8B1 ATXN1 AVEN AVP AVPR1A AXIN2 B2M B3GALNT1 B3GALT5
B3GAT2 B3GNT5 B4GALNT1 B4GALNT2 B4GALNT4 B4GALT4 BACE2 BACH2 BAD BAHCC1 BAHD1 BAIAP2 BAIAP2L1 BARHL1 BARHL2 BARX1 BARX2 BATF3 BAZ1A BBC3 BBX BCAN BCL11A BCL11B BCL2
BCL2L11 BCL6 BCOR BCORL1 BCR BDNF BDP1 BFSP1 BHLHE22 BHLHE23 BHLHE40 BHLHE41 BHMT2 BICC1 BIK BIN1 BLOC1S1 BLTP3A BLVRB BMAL1 BMAL2 BMI1 BMP1 BMP2 BMP3
BMP4 BMP6 BMP7 BMP8B BMPER BMPR2 BNC1 BNC2 BOC BOLL BORCS5 BPIFB6 BRINP1 BRSK2 BSN BSX BTAF1 BTN1A1 BUB3 C1QL1 C1QL2 C1QL3 C1QL4 C1QTNF4 C2CD2L
CABLES1 CABP1 CABP7 CACHD1 CACNA1A CACNA1D CACNA1E CACNA1G CACNA1H CACNA1I CACNA1S CACNA2D1 CACNA2D2 CACNA2D3 CACNB2 CACNB4 CACNG2 CACNG4 CADM1 CADM2 CADM3 CADPS CADPS2 CALCR CALN1
CAMK1D CAMK2B CAMK2D CAMK2N1 CAMK2N2 CAMK4 CAMKK1 CAP2 CAPN2 CARD10 CASKIN1 CASP7 CASP8 CASR CASZ1 CAV1 CAV2 CAVIN1 CAVIN3 CBFA2T3 CBLN1 CBLN2 CBLN4 CBR3 CBX4
CBX8 CCBE1 CCDC3 CCDC69 CCDC85A CCDC92 CCIN CCK CCKBR CCL18 CCN1 CCND2 CCNO CCR10 CCR9 CD109 CD14 CD24 CD248 CD302 CD34 CD70 CD83 CDC14A CDC14B
CDC42EP1 CDC42EP3 CDC42SE2 CDC50B CDH11 CDH13 CDH16 CDH2 CDH20 CDH22 CDH3 CDH4 CDH6 CDH7 CDH8 CDK10 CDK14 CDK5R2 CDK6 CDK8 CDKN1C CDKN2A CDKN2C CDX1 CDX2
CEBPA CEBPB CEBPD CELF4 CELF6 CELSR1 CELSR2 CERK CFAP65 CFTR CGNL1 CGRRF1 CH25H CHAT CHD3 CHD5 CHD7 CHMP2A CHPT1 CHRD CHRDL2 CHRM1 CHRM3 CHRNA1 CHRNA3
CHRNA4 CHRNA5 CHRNB1 CHRND CHST11 CHST2 CHST3 CHST7 CHST8 CHSY1 CHSY3 CIDEA CIDEB CILP2 CITED1 CITED4 CIZ1 CLCF1 CLDN10 CLDN23 CLDN3 CLDN5 CLEC2L CLGN CLIC6
CLIP1 CLIP4 CLRN3 CLSTN1 CLSTN2 CLVS2 CMTM4 CMTM8 CNIH3 CNKSR2 CNNM1 CNNM3 CNNM4 CNOT6L CNR1 CNRIP1 CNTLN CNTN4 CNTNAP1 CNTROB COASY COBLL1 COCH COL12A1 COL13A1
COL14A1 COL15A1 COL19A1 COL23A1 COL24A1 COL25A1 COL26A1 COL27A1 COL2A1 COL4A1 COL4A2 COL4A3 COL4A4 COL5A1 COL8A2 COL9A3 COLEC12 COLGALT1 COLGALT2 COMMD3 COMP COPS3 CORIN CORO2B CORO6
COX19 CPD CPE CPEB1 CPEB2 CPM CPNE2 CPNE5 CPNE7 CPNE8 CRABP1 CREG1 CREG2 CRHBP CRHR1 CRIM1 CRLF1 CRMP1 CRTAC1 CRTC3 CRYBA2 CRYBG1 CSF1 CSGALNACT1 CSMD1
CSMD3 CSNK1E CSNK2A1 CSRNP2 CTDSPL CTNND2 CTTNBP2 CUEDC1 CUX1 CXCL1 CXCL12 CXCL14 CXCL16 CXCL5 CXCR4 CXXC4 CYB5R4 CYBRD1 CYFIP2 CYGB CYP1B1 CYP24A1 CYP26A1 CYP26B1 CYP26C1
CYP46A1 CYP4B1 CYS1 DAAM2 DAB1 DAB2 DACH1 DACT1 DAGLA DAPK1 DBNDD2 DBX1 DCAF12L1 DCAF12L2 DCBLD1 DCDC2 DCLK1 DCLK3 DCTN3 DDA1 DDAH1 DDIT4L DDN DEF8 DEGS2
DENND2D DES DGAT1 DGAT2 DGKG DGKH DGKI DGKK DGKZ DHH DHRS3 DIO3 DIRAS2 DKK1 DKK2 DLEU7 DLGAP2 DLGAP3 DLK1 DLK2 DLL1 DLL4 DLX1 DLX2 DLX3
DLX4 DLX5 DLX6 DMBX1 DMGDH DMRT1 DMRT2 DMRT3 DMRTA1 DMRTA2 DNAH11 DNAJA4 DNAJB3P DNAJC22 DNER DNM1 DNMT3A DOC2B DOCK10 DOCK3 DOCK8 DOK1 DOK6 DOK7 DONSON
DOP1B DPAGT1 DPF3 DPH1 DPP10 DPP4 DPP6 DPYSL4 DRC2 DRD4 DRD5 DRGX DSCAM DSCAML1 DSP DTX1 DTX4 DUOX2 DUOXA2 DUSP15 DUSP2 DUSP26 DUSP4 DUSP5 DUSP7
DUSP8 DUSP9 DYNC1I1 DYRK2 DYSF DZIP1L E2F6 EBF1 EBF2 EBF3 EBF4 ECE2 ECEL1 EDARADD EDEM1 EDIL3 EDN3 EDNRA EDNRB EEF1D EFHD1 EFNA1 EFNA3 EFNA5 EFNB1
EFNB2 EFR3B EGFLAM EGFR EGLN1 EGR1 EGR2 EGR3 EGR4 EID1 EID2 EIF4E3 EIF5 EIF5A2 ELAC1 ELFN1 ELFN2 ELMOD1 ELOVL4 ELOVL7 EMID1 EMILIN2 EMILIN3 EML1 EML3
EMP2 EMX1 EMX2 EN1 EN2 ENDOD1 ENOX1 ENPP1 EOMES EPAS1 EPB41L1 EPB41L3 EPB41L4B EPHA3 EPHA4 EPHA5 EPHA6 EPHA7 EPHA8 EPHB1 EPHB2 EPHX3 EPHX4 EPS15 ERBB2
ERBB4 ERBIN EREG ERICH1 ESPN ESRP2 ESRRA ESX1 ETNK2 ETV3 ETV4 EVX1 EVX2 EXTL1 EYA1 EYA4 FA2H FAAH FADS3 FAF1 FAM110D FAR2 FARP1 FAT4 FBLN5
FBLN7 FBN1 FBN2 FBP1 FBXL15 FBXL7 FBXL8 FBXO16 FBXO32 FBXO39 FBXO41 FBXO44 FBXW4 FERMT1 FEV FEZ1 FEZF2 FFAR4 FGD5 FGF11 FGF12 FGF13 FGF14 FGF16 FGF18
FGF2 FGF20 FGF3 FGF5 FGF8 FGF9 FGFBP3 FGFR2 FGFR3 FGFR4 FHDC1 FHL2 FHOD1 FHOD3 FIBCD1 FICD FIGN FJX1 FKBP1A FLI1 FLNC FLRT2 FLT1 FLT3 FLT4
FMNL1 FNDC3B FNDC4 FNDC5 FOSL1 FOSL2 FOXA1 FOXA2 FOXB1 FOXB2 FOXC1 FOXC2 FOXD1 FOXD2 FOXD3 FOXD4 FOXE1 FOXE3 FOXF2 FOXG1 FOXI2 FOXJ2 FOXL1 FOXL2 FOXO1
FOXO3 FOXO6 FOXP2 FOXQ1 FOXS1 FRAS1 FRAT1 FREM2 FRMD3 FRMD6 FRMPD1 FRYL FRZB FSCN1 FSD1L FSD2 FST FSTL4 FTCD FURIN FUT4 FXYD1 FXYD5 FXYD7 FZD1
FZD10 FZD2 FZD3 FZD4 FZD6 FZD8 FZD9 GAB1 GAB2 GABBR2 GABRA1 GABRA2 GABRA4 GABRA5 GABRB1 GABRD GABRG3 GAD1 GAD2 GADD45G GALNT10 GALNT12 GALNT13 GALNT14 GALNT16
GALNT17 GALNT18 GALNT3 GALNT6 GALNT7 GALR1 GALR2 GAS1 GAS2L1 GAS2L2 GAS6 GATA2 GATA3 GATA4 GATA5 GATA6 GATM GBF1 GBX1 GBX2 GCAT GCGR GCH1 GCHFR GCKR
GDA GDF10 GDF6 GDF7 GDNF GDPD1 GDPD5 GEMIN7 GFI1 GFOD1 GFRA1 GFRA2 GFRA3 GFRA4 GHR GHSR GIPC2 GIPC3 GIT1 GJA3 GJB2 GJB6 GJD2 GJD3 GKAP1
GLCCI1 GLDN GLI3 GLIS1 GLIS3 GLRA1 GLRB GMFB GNA14 GNAI1 GNAL GNAQ GNAS GNAT1 GNG10 GNG11 GNG12 GNG4 GNG8 GOLGA4 GOLGA8A GOLIM4 GP1BB GP5 GPAT3
GPC1 GPC5 GPC6 GPLD1 GPM6B GPR101 GPR108 GPR12 GPR135 GPR142 GPR146 GPR149 GPR150 GPR156 GPR158 GPR176 GPR179 GPR26 GPR27 GPR37 GPR45 GPR50 GPR6 GPR63 GPR83
GPR84 GPR88 GPRC5B GPRC5C GPRIN1 GRAMD1B GRB10 GRB14 GREB1 GREM1 GREM2 GRIA2 GRIA4 GRID1 GRID2 GRIK1 GRIK2 GRIK3 GRIN2A GRIN2B GRIN2C GRIN3A GRIP1 GRM1 GRM3
GRM4 GRM7 GRM8 GRP GRWD1 GSC GSE1 GSG1L GSN GSX1 GSX2 GUCA1A GUCY1B1 GUCY2EP GXYLT2 GYG1 GYPC H1-0 HABP4 HAND1 HAND2 HAPLN4 HAS3 HBEGF HCN1
HCN2 HCN4 HCRTR2 HDAC7 HECTD2 HECW2 HEG1 HELT HES2 HES5 HES6 HES7 HEY2 HEYL HGSNAT HHAT HHEX HHIP HHIPL1 HIC1 HIP1R HIPK2 HIPK3 HIVEP1 HIVEP2
HIVEP3 HLF HLX HMCN2 HMGA2 HMGB3 HMGN3 HMX1 HMX2 HMX3 HNF1B HOMER2 HOXA1 HOXA10 HOXA11 HOXA13 HOXA2 HOXA3 HOXA4 HOXA5 HOXA6 HOXA7 HOXA9 HOXB1 HOXB13
HOXB2 HOXB3 HOXB4 HOXB5 HOXB6 HOXB7 HOXB8 HOXB9 HOXC10 HOXC11 HOXC12 HOXC13 HOXC4 HOXC5 HOXC6 HOXC8 HOXC9 HOXD1 HOXD10 HOXD11 HOXD12 HOXD13 HOXD3 HOXD4 HOXD8
HOXD9 HPCAL1 HPN HPS4 HPSE HR HRH1 HRH2 HRH3 HRK HS1BP3 HS2ST1 HS3ST1 HS3ST2 HS3ST3A1 HS3ST3B1 HS3ST5 HS3ST6 HS6ST2 HS6ST3 HSD17B1 HSF4 HSF5 HSPA1B HSPA2
HSPA4L HTR1A HTR1B HTR1D HTR1F HTR2C HTR4 HTR5BP HTR6 HTR7 HTRA1 HTRA3 HTRA4 HUNK ICA1 ICA1L ICAM5 ID2 ID3 ID4 IER5 IFIH1 IFT172 IGDCC3 IGDCC4
IGF1R IGF2 IGF2BP2 IGF2R IGFBP3 IGFBP4 IGFBP5 IGFBP6 IGFBP7 IGFBPL1 IGSF21 IHH IKZF1 IKZF3 IL10RB IL13 IL15RA IL17RA IL1RAPL2 IL20RA IL36R IL7 ILF2 IMP3 IMPDH1
INA INHA INHBA INHBB INSL3 INSM1 INSM2 INSRR INTU IQCF3 IQSEC2 IRAK3 IRF2 IRF4 IRF5 IRF8 IRS1 IRS4 IRX1 IRX2 IRX3 IRX4 IRX5 IRX6 ISG15
ISL1 ISL2 ISLR2 ISOC1 ITGA1 ITGA11 ITGA3 ITGA7 ITGA9 ITGB3 ITGB4 ITGB8 ITPKA ITPKB ITPR2 JAG1 JAK2 JAM3 JAZF1 JDP2 JOSD2 JPH1 JPH3 JPH4 JUN
JUND KANK4 KAZALD1 KBTBD12 KBTBD2 KCNA1 KCNA2 KCNA3 KCNA6 KCNA7 KCNAB3 KCNB1 KCNC1 KCNC2 KCNC4 KCND2 KCND3 KCNE5 KCNF1 KCNG3 KCNG4 KCNH1 KCNH3 KCNH5 KCNIP1
KCNJ11 KCNJ12 KCNJ14 KCNJ3 KCNJ4 KCNJ6 KCNJ8 KCNK1 KCNK12 KCNK13 KCNK15 KCNK2 KCNK3 KCNK4 KCNK6 KCNK9 KCNMA1 KCNMB4 KCNN1 KCNN2 KCNQ2 KCNQ3 KCNQ4 KCNQ5 KCNS1
KCNS2 KCNS3 KCNT1 KCNV1 KCTD1 KCTD12 KCTD15 KCTD21 KCTD8 KDELR3 KDR KEAP1 KGD4 KHDRBS2 KIF12 KIF1A KIF26A KIF3A KIF7 KIRREL3 KISS1 KIT KL KLF4 KLHDC1
KLHDC2 KLHDC8A KLHL1 KLHL14 KLHL15 KLHL23 KLHL30 KLHL40 KLRG2 KNDC1 KREMEN2 KRT1 KRT18 KRT8 KRT83 KY L3MBTL3 L3MBTL4 LAD1 LAMC2 LAMC3 LANCL3 LARP1B LARP6 LATS2
LBH LBX1 LBX2 LEF1 LEMD1 LEPR LFNG LGALS12 LGALS3 LGI2 LGI3 LGI4 LGR5 LGR6 LHFPL2 LHFPL3 LHFPL4 LHFPL6 LHX1 LHX2 LHX4 LHX5 LHX6 LHX8 LHX9
LIMCH1 LIN7A LIPG LMF1 LMO1 LMO2 LMTK1 LMX1A LMX1B LONRF3 LORICRIN LOX LOXL1 LOXL3 LPAR1 LPAR3 LPGAT1 LPL LRAT LRFN2 LRFN5 LRG1 LRIG1 LRP1B LRP2
LRP3 LRP8 LRRC10 LRRC26 LRRC32 LRRC3B LRRC4 LRRC7 LRRC8C LRRFIP1 LRRK1 LRRK2 LRRN1 LRRN2 LRRN4 LRRTM1 LRRTM3 LSAMP LST1 LTB LTB4R LTB4R2 LTBP2 LTBP3 LTBR
LTK LUZP2 LY6H LYL1 LYN LYPD1 LYSMD2 LYZL4 LYZL6 MAB21L1 MAB21L2 MACF1 MACROH2A1 MACROH2A2 MAD2L2 MAEL MAF MAFA MAFB MAL MAL2 MALT1 MAMDC4 MAMLD1 MAN1C1
MAN2A1 MANSC1 MAP3K5 MAP3K8 MAP6D1 MAPK12 MAPK14 MAPK15 MAPK8IP1 MAPKAPK2 MAPT MARCKS MARK1 MARVELD3 MATK MATN4 MBNL1 MBOAT1 MBP MC4R MCAM MCC MCHR1 MCOLN1 MCTP1
MCUB MDFIC MDGA1 MDGA2 ME1 MECOM MECR MEGF11 MEIS1 MEIS2 MEOX2 MESP1 MESP2 METRNL MFAP3L MFHAS1 MFSD2A MGAT4B MGLL MIA2 MICALL1 MIXL1 MKX MLF1 MLLT10
MLLT3 MLST8 MLX MLXIPL MMP14 MMP15 MMP17 MMP24 MMS19 MN1 MNX1 MOCOS MORC4 MOXD1 MPDZ MPG MPP3 MPPED1 MRAS MRC2 MRPL34 MRPS23 MRS2 MSC MSI1
MSRB3 MSX1 MSX2 MT1A MT2A MTARC1 MTHFSD MTMR10 MTO1 MTUS1 MTX1 MUC1 MUC5B MXI1 MYB MYCBP2 MYL3 MYNN MYO16 MYO5B MYOD1 MYRIP N4BP2L1 N4BP2L2 NAB1
NAB2 NACC2 NAE1 NAGS NALF2 NANOS3 NAP1L5 NAV1 NAV2 NBEA NBL1 NCALD NCAM1 NCAM2 NCAN NCS1 NDN NDRG1 NDUFA13 NEBL NECAB1 NECTIN1 NEFH NEFL NEFM
NEGR1 NELL1 NELL2 NEMP1 NES NETO1 NETO2 NEUROD1 NEUROD2 NEUROG1 NEUROG2 NEUROG3 NEXN NFATC1 NFATC2 NFE2L3 NFIA NFIB NFIL3 NFIX NFKB1 NFKBIE NGB NGEF NGF
NGFR NHERF1 NHERF4 NHLH2 NHS NIN NINJ1 NIPAL2 NKAIN2 NKAIN3 NKD1 NKD2 NKX1-2 NKX2-1 NKX2-2 NKX2-3 NKX2-4 NKX2-5 NKX2-6 NKX3-1 NKX3-2 NKX6-1 NKX6-2 NLGN1 NLRP6
NOD1 NOG NOL3 NOL4 NOS1AP NOTCH2 NOTUM NPAS1 NPAS2 NPAS3 NPB NPDC1 NPHS2 NPNT NPPC NPR1 NPR2 NPR3 NPTX1 NPTX2 NPTXR NPY NPY2R NR2E1 NR2F1
NR2F2 NR3C1 NR3C2 NR4A2 NR4A3 NR5A1 NRAP NRARP NRCAM NRG3 NRGN NRIP1 NRIP3 NRK NRN1 NRP1 NRP2 NRXN2 NSD2 NSG1 NSMAF NSUN7 NT5C1A NT5E NT5M
NTF3 NTF4 NTM NTMT1 NTN1 NTN3 NTN4 NTNG1 NTNG2 NTRK1 NTRK2 NTRK3 NTSR1 NTSR2 NUAK1 NUDT4 NXN NXPH1 NXPH4 OAF OBI1 OBSL1 OCLN OLFM1 OLFM2
OLIG1 OLIG2 OLIG3 ONECUT1 ONECUT2 ONECUT3 OPALIN OPCML OPRD1 OSBPL6 OSMR OSR1 OSR2 OTOP1 OTP OTUD7A OTX1 OTX2 OVOL1 OVOL2 OXT OXTR P2RX5 P2RY1 P2RY2
P2RY6 P3H2 P4HA2 PACSIN1 PAG1 PAK5 PALM2AKAP2 PANK4 PANX1 PANX2 PAPOLB PAPPA PAQR4 PAQR5 PAQR9 PARD3B PARD6G PARP12 PARP8 PARVA PAX1 PAX2 PAX3 PAX4 PAX5
PAX6 PAX7 PAX8 PAX9 PBX3 PBX4 PCDH1 PCDH10 PCDH11X PCDH17 PCDH18 PCDH19 PCDH7 PCDH8 PCDHA1 PCDHA10 PCDHA11 PCDHA12 PCDHA2 PCDHA3 PCDHA4 PCDHA5 PCDHA6 PCDHA9 PCDHAC2
PCDHB17P PCDHB18P PCDHB3 PCDHB4 PCDHB5 PCDHGA10 PCDHGA11 PCDHGA12 PCDHGA5 PCDHGA8 PCDHGA9 PCDHGB2 PCDHGB4 PCDHGB5 PCDHGB6 PCDHGB7 PCDHGC4 PCDHGC5 PCGF1 PCSK2 PCSK9 PDCD2 PDE10A PDE11A PDE1B
PDE3A PDE3B PDE4A PDE4DIP PDE5A PDE6C PDE8A PDGFA PDGFB PDGFRA PDGFRB PDIA2 PDIA5 PDLIM2 PDLIM4 PDS5B PDX1 PDXK PDZRN3 PEAR1 PELI2 PER2 PERP PEX2 PEX6
PFDN4 PFKFB3 PFN3 PGBD5 PGK1 PGLS PGM5 PGR PHACTR2 PHF13 PHF19 PHF2 PHKG1 PHLDA1 PHLDA2 PHLDB1 PHLDB2 PHLDB3 PHLPP2 PHOX2A PHOX2B PHPT1 PIGQ PIGT PIGZ
PIK3AP1 PIK3CD PIM1 PIP4K2A PIP5K1B PITPNM1 PITPNM3 PITX1 PITX2 PITX3 PIWIL4 PKDREJ PKIB PKNOX2 PKP1 PLAAT1 PLAAT5 PLAGL1 PLCB1 PLCL1 PLCL2 PLCXD3 PLD5 PLEC PLEKHA2
PLEKHG3 PLEKHH2 PLEKHH3 PLEKHO1 PLIN4 PLK2 PLK3 PLLP PLPP4 PLPP6 PLSCR4 PLXNA2 PLXNA4 PLXNC1 PLXND1 PMAIP1 PMEPA1 PMP22 PNMA2 PNMA8B PODN PODXL PODXL2 POGK POLR3GL
PON2 POPDC1 POPDC3 POU2F3 POU3F1 POU3F2 POU3F3 POU3F4 POU4F1 POU4F2 POU4F3 PPARG PPARGC1B PPBP PPFIA2 PPIC PPL PPM1E PPM1H PPM1L PPP1R14C PPP1R16B PPP1R1B PPP1R3D PPP1R9B
PPP2R2B PPP2R2C PPP2R5A PPP2R5D PPP3CA PPP3CC PRDM12 PRDM13 PRDM14 PRDM16 PRDM6 PRDM8 PRDX5 PREX2 PRICKLE1 PRICKLE2 PRIMA1 PRKAG2 PRKAR2A PRKCA PRKCB PRKCE PRKCH PRKCQ PRKD1
PRKG1 PRKG2 PRLHR PRM1 PRM2 PRM3 PRMT8 PROK2 PROKR2 PROM1 PROX1 PRP4K PRPH PRR15 PRR16 PRR18 PRRX1 PRRX2 PRSS12 PRSS23 PRTG PSMB8 PSMB9 PTBP3 PTCH1
PTCHD1 PTF1A PTGDR PTGER1 PTGER2 PTGER3 PTGER4 PTGR3 PTH1R PTHLH PTK2 PTPDC1 PTPN14 PTPN5 PTPN9 PTPRA PTPRB PTPRE PTPRJ PTPRM PTPRO PTPRT PTPRU PTPRZ1 PTX3
PVALB PXDN PXYLP1 PYGO1 QRFPR RAB15 RAB20 RAB27B RAB2A RAB31 RAB3B RAB3IP RAB40B RAB6B RAB8B RAI1 RAI2 RALYL RAMP1 RAMP2 RAP1GAP RAP1GAP2 RAP1GDS1 RAP2B RAPGEF3
RAPGEF4 RARB RASEF RASGEF1C RASGRF1 RASGRF2 RASL10A RASL11A RASL12 RASSF10 RASSF5 RAVER2 RAX RBFOX1 RBM24 RBM28 RBP4 RBPJL RCOR1 RCSD1 RDH10 RDH5 REEP1 RELN REM1
RERG RET RFTN1 RFX4 RFX6 RGL1 RGL3 RGMA RGMB RGS10 RGS11 RGS20 RGS6 RGS7 RGS7BP RGS8 RGS9BP RHBDF1 RHBDL3 RHOB RHOBTB1 RHOBTB3 RHOJ RIMBP3 RIMS1
RIMS2 RIMS4 RIN3 RIPK4 RIPPLY2 RIPPLY3 RND3 RNF103 RNF128 RNF130 RNF144A RNF150 RNF152 RNF180 RNF220 RNF39 RNF6 RNF8 RNPEP ROBO2 ROM1 ROR1 ROR2 RORA RORB
RORC RPL30 RPL7 RPRM RPRML RPS12 RPS6KA4 RRAD RRAGD RREB1 RRS1 RSPO1 RSPO2 RSPO3 RSPO4 RSRC1 RTKN RTL4 RTL5 RTN1 RTN4R RTN4RL1 RTN4RL2 RUFY4 RUNX1
RUNX1T1 RUSC2 RXFP3 RXRA RXRG RYR2 S1PR1 SALL3 SAMD14 SAMD4A SAMD5 SATB1 SATB2 SAV1 SCAMP1 SCARA3 SCARF2 SCCPDH SCMH1 SCN1B SCN3B SCN4A SCN4B SCN5A SCN8A
SCNN1A SCNN1B SCRT1 SCUBE1 SCUBE2 SCUBE3 SDC1 SDC3 SDK1 SDK2 SELENON SEMA3C SEMA3D SEMA3F SEMA5A SEMA5B SEMA6A SEMA6B SEMA6D SEMA7A SERF1A SERINC2 SERINC3 SERPINE2 SERTAD4
SESN1 SEZ6 SEZ6L SFMBT2 SFRP1 SFRP2 SFRP5 SFTPC SGCB SGCZ SGK3 SGPP1 SGPP2 SH3BP5 SH3PXD2B SH3RF3 SHANK2 SHANK3 SHC2 SHC3 SHC4 SHE SHH SHISA2 SHISA3
SHMT2 SHOX2 SHROOM1 SHROOM3 SIAH2 SIDT1 SIDT2 SIM1 SIM2 SIRPA SIRT1 SIX1 SIX2 SIX3 SIX5 SIX6 SKOR1 SLC10A4 SLC12A5 SLC13A3 SLC13A5 SLC16A12 SLC16A14 SLC16A2 SLC16A8
SLC16A9 SLC17A7 SLC18A3 SLC1A1 SLC1A2 SLC1A6 SLC22A17 SLC22A23 SLC22A3 SLC22A4 SLC22A7 SLC23A3 SLC24A2 SLC24A4 SLC25A21 SLC25A29 SLC25A4 SLC26A4 SLC26A8 SLC27A1 SLC2A13 SLC30A10 SLC30A2 SLC30A3 SLC30A4
SLC32A1 SLC34A2 SLC35D3 SLC35F1 SLC35F2 SLC35F3 SLC35G1 SLC35G2 SLC36A4 SLC38A3 SLC39A8 SLC41A2 SLC43A1 SLC44A5 SLC45A3 SLC47A1 SLC47A2 SLC4A4 SLC5A1 SLC5A8 SLC60A1 SLC67A1 SLC6A1 SLC6A11 SLC6A17
SLC6A2 SLC6A4 SLC6A5 SLC7A1 SLC7A10 SLC7A14 SLC7A2 SLC7A8 SLC8A3 SLC9A2 SLC9A3 SLC9A5 SLC9A7 SLCO2A1 SLCO3A1 SLCO5A1 SLIT1 SLIT2 SLIT3 SLITRK3 SLITRK4 SLITRK5 SMAD3 SMAD6 SMAD7
SMAD9 SMARCA2 SMARCD3 SMO SMOC2 SMPD3 SMUG1 SNAP91 SNCAIP SNCB SNED1 SNPH SNTB1 SNTG1 SNX22 SNX24 SNX33 SNX7 SOAT2 SOBP SOCS1 SOCS7 SORCS1 SORCS2 SORCS3
SOST SOWAHA SOWAHB SOWAHD SOX1 SOX11 SOX13 SOX17 SOX18 SOX21 SOX3 SOX30 SOX4 SOX6 SOX7 SOX8 SOX9 SP5 SP8 SP9 SPATA3 SPEG SPEN SPHK1 SPOCK1
SPOCK2 SPOCK3 SPON1 SPRN SPRY1 SPRY4 SPRYD3 SPSB1 SPSB4 SRD5A2 SRF SRP68 SRRD SSBP2 SSTR1 SSTR2 SSTR4 ST3GAL1 ST3GAL5 ST3GAL6 ST6GAL2 ST6GALNAC5 ST8SIA1 ST8SIA2 ST8SIA3
ST8SIA4 ST8SIA5 ST8SIA6 STAC STAC2 STAMBPL1 STARD10 STARD3 STAT5A STAT5B STAU2 STBD1 STC2 STK32C STK39 STOX2 STRN STX17 STXBP5 STXBP6 SUSD3 SUSD4 SUSD5 SV2B SVEP1
SYCP2 SYN2 SYNC SYNDIG1L SYNE2 SYNM SYNPO SYPL2 SYT10 SYT12 SYT16 SYT2 SYT6 SYT7 TAC1 TACR1 TACR3 TACSTD2 TADA1 TAL1 TAP1 TBC1D1 TBC1D24 TBC1D4 TBC1D9
TBKBP1 TBR1 TBX1 TBX15 TBX18 TBX2 TBX20 TBX21 TBX3 TBX4 TBX5 TBXT TCEA2 TCERG1L TCF12 TCF21 TCFL5 TDRD1 TDRD6 TDRKH TEAD4 TEC TENM4 TENT4A TESC
TEX22 TFRC TGFB1 TGFB2 TGFBI TGFBR1 TGFBR2 TGFBR3 TGIF2 THAP3 THBD THBS4 THPO THRB THSD7B TIAM2 TIFA TIGD5 TIMM22 TIMP2 TIPARP TIPE3 TJP1 TLCD4 TLE1
TLE2 TLL1 TLL2 TLX1 TLX2 TLX3 TM6SF1 TMBIM4 TMC7 TMCC2 TMCC3 TMCO6 TMEFF2 TMEM102 TMEM108 TMEM117 TMEM121B TMEM132D TMEM132E TMEM151A TMEM158 TMEM163 TMEM171 TMEM178A TMEM181
TMEM192 TMEM215 TMEM54 TMEM59L TMOD1 TMOD2 TMPRSS2 TMTC1 TNFAIP2 TNFAIP8 TNFRSF11A TNFRSF13C TNFRSF19 TNFRSF21 TNFSF13B TNP2 TNRC18 TNS4 TNXB TOB1 TOR3A TOX TOX3 TPBG TPM1
TPM2 TPP1 TPPP TRABD TRADD TRAF5 TRAM1L1 TRARG1 TRHDE TRIB1 TRIB2 TRIM36 TRIM44 TRIM47 TRIM58 TRIM62 TRIM65 TRIM9 TRIO TRPC3 TRPC5 TRPC6 TRPM6 TSC22D2 TSC22D3
TSHR TSHZ1 TSHZ2 TSHZ3 TSPAN12 TSPAN18 TSPAN31 TST TTC38 TTC39A TTC39C TTC7A TTLL9 TUB TUBA8 TUBB3 TUSC1 TWIST1 TWIST2 TXNDC11 UAP1L1 UBA5 UBASH3B UBE2E1 UBE2J1
UBE2L3 UBE2M UBE2Q2 UBE2W UBTD1 UBXN2A UCN UFSP1 UGGT2 UGT1A1 UHRF2 ULK2 UNC13B UNC5A UNC5B UNC5C UNC5D UNC93B1 UNCX UPF1 USP25 USP3 USP43 UST UTS2R
VAMP5 VASH1 VASH2 VAV1 VAV3 VAX1 VAX2 VCAN VDR VEGFA VEGFC VGF VGLL2 VIM VIPR1 VIPR2 VLDLR VPS13A VPS13C VPS25 VSIG2 VSTM2A VSTM2B VSTM2L VSX1
VSX2 VTN VWA2 VWC2 WAC WDR54 WDR86 WEE2 WHAMM WHRN WIPF1 WIZ WLS WNK2 WNT1 WNT10A WNT10B WNT11 WNT16 WNT2 WNT2B WNT3 WNT3A WNT4 WNT5A
WNT5B WNT6 WNT7A WNT7B WNT9A WNT9B WRAP73 WSCD1 WSCD2 WT1 XKR4 XRCC3 YAF2 YBX2 YIF1A YIF1B ZAR1 ZBTB16 ZBTB7B ZBTB7C ZC3HAV1 ZC3HAV1L ZDHHC14 ZDHHC2 ZDHHC22
ZDHHC23 ZEB1 ZFHX3 ZFHX4 ZFP36L1 ZFPM1 ZFPM2 ZFYVE21 ZFYVE28 ZHX2 ZIC1 ZIC2 ZIC4 ZIC5 ZMIZ1 ZMYND11 ZMYND15 ZNF318 ZNF483 ZNRD2 ZNRF4 ZPBP2 ZSWIM5
